YIF1B (Homo sapiens): relations recorded in curated interaction databases

YIF1B interacts with ACKR2 (BioGRID) [PMID 33961781]; ADGRE5 (BioGRID) [PMID 33961781]; AKT1 (BioGRID) [PMID 34941261, 36736316]; AKT2 (BioGRID) [PMID 36736316]; ATP5F1C (BioGRID) [PMID 33961781]; ATP5PB (BioGRID) [PMID 33961781]; ATP5PF (BioGRID) [PMID 33961781]; ATP6V0C (BioGRID) [PMID 33961781]; ATP6V1B2 (BioGRID) [PMID 22939629]; B4GALT3 (BioGRID) [PMID 33961781]; CALHM4 (BioGRID) [PMID 33961781]; CCR6 (BioGRID) [PMID 33961781]; CDK7 (BioGRID) [PMID 36042349]; CFTR (IntAct) [PMID 26618866, 36012204]; CKAP4 (IntAct/BioGRID) [PMID 28514442, 33961781]; DERL1 (IntAct/BioGRID) [PMID 22119785]; DSG4 (BioGRID) [PMID 33961781]; ESYT1 (IntAct/BioGRID) [PMID 22119785]; FFAR1 (BioGRID) [PMID 33961781]; GALNT10 (BioGRID) [PMID 33961781]; GPR141 (BioGRID) [PMID 33961781]; GPR182 (BioGRID) [PMID 33961781]; GPR35 (IntAct/BioGRID) [PMID 28298427, 33961781]; GPR37 (IntAct/BioGRID) [PMID 28298427]; HARS2 (BioGRID) [PMID 33961781].
YIF1B interacts with HEPHL1 (BioGRID) [PMID 33961781]; HSPA8 (BioGRID) [PMID 33961781]; ICAM2 (IntAct/BioGRID) [PMID 26186194, 28514442, 33961781]; KDSR (BioGRID) [PMID 33961781]; LPAR2 (BioGRID) [PMID 33961781]; LRRC15 (BioGRID) [PMID 33961781]; LTB4R2 (IntAct/BioGRID) [PMID 28298427]; LXN (IntAct/BioGRID) [PMID 32296183]; LYG2 (BioGRID) [PMID 33961781]; MYO18A (IntAct/BioGRID) [PMID 26186194, 28514442]; P2RY1 (BioGRID) [PMID 33961781]; P2RY6 (IntAct/BioGRID) [PMID 30833792]; P2RY8 (BioGRID) [PMID 33961781]; PILRB (BioGRID) [PMID 33961781]; PLEKHA4 (BioGRID) [PMID 31091453]; POMK (IntAct/BioGRID) [PMID 32707033, 33961781]; PTPRE (BioGRID) [PMID 27432908]; RAB1A (BioGRID) [PMID 35271311]; RAB1B (BioGRID) [PMID 35271311]; RER1 (BioGRID) [PMID 35271311]; RHOA (BioGRID) [PMID 33961781]; RIGI (BioGRID) [PMID 32513696]; RNF4 (BioGRID) [PMID 29180619]; S1PR4 (BioGRID) [PMID 33961781]; SGCZ (BioGRID) [PMID 33961781].
YIF1B interacts with SLC15A3 (IntAct/BioGRID) [PMID 30833792]; SLC1A1 (BioGRID) [PMID 33961781]; SLC2A1 (BioGRID) [PMID 33961781]; SLC6A5 (BioGRID) [PMID 33961781]; TCTN3 (IntAct/BioGRID) [PMID 26638075]; TIPARP (BioGRID) [PMID 35439318]; TNFSF13 (BioGRID) [PMID 33961781]; TNFSF18 (BioGRID) [PMID 33961781]; TRIM25 (BioGRID) [PMID 29117863]; UNC93B1 (IntAct/BioGRID) [PMID 30833792]; VIPR1 (BioGRID) [PMID 33961781]; VIPR2 (BioGRID) [PMID 33961781]; VSIG8 (BioGRID) [PMID 33961781]; YIPF5 (IntAct/BioGRID) [PMID 26496610, 35271311].